GO term: paranode region of axon
Species: Rattus norvegicus
Database: Gene Ontology annotations
Description: An axon part that is located adjacent to the nodes of Ranvier and surrounded by lateral loop portions of myelin sheath.
Identifier: GO:0033270
Synonyms: paranode
Parent terms: is a cellular anatomical structure; part of main axon
Aspect: cellular component
Evidence codes: IBA biological aspect of ancestor; IDA direct assay; IEA electronic annotation; ISO sequence orthology

Genes annotated directly (12):
- Cldn5 (claudin 5): located in, IDA PMID:12403818
- Cntnap1 (contactin associated protein 1): located in, IDA PMID:10624965; IEA; ISO
- Cntnap2 (contactin associated protein 2): located in, IDA PMID:10624965
- Dlg1 (discs large MAGUK scaffold protein 1): located in, IDA PMID:19587293
- Epb41l3 (erythrocyte membrane protein band 4.1-like 3): located in, IDA PMID:11146105; ISO
- Ermn (ermin): is active in, IBA | located in, IEA; ISO
- Gjc2 (gap junction protein, gamma 2): located in, IDA PMID:16203097
- Kcna1 (potassium voltage-gated channel subfamily A member 1): is active in, IBA | located in, IDA PMID:11086297; ISO
- Mag (myelin-associated glycoprotein): located in, IEA; ISO
- Ncmap (noncompact myelin associated protein): is active in, IBA | located in, IDA PMID:18650334; IEA
- Sirt2 (sirtuin 2): located in, IDA PMID:17344398
- Sptbn4 (spectrin, beta, non-erythrocytic 4): located in, IEA; ISO

Genes annotated directly: located in, ISO (4):
Ank3 Nfasc Scn2a Sptan1
